PMC5668942-supp Gr.216721.116 Supplemental Data S2.xlsx-Heart IR-TE-CALD1 INSR
Homo sapiens, Enrichr library Rummagene kinases

Study: PMC5668942
Set type: gene sets mined from supplementary tables of open-access papers
Resource: https://rummagene.com/

Genes (1763):
AAAS, AAGAB, AAK1, AAMP, ABCA5, ABCA6, ABCB6, ABCB8, ABCC5, ABLIM1, ABLIM3, ABR, ACAA1, ACAD10, ACAD11, ACAD8, ACAD9, ACADM, ACADVL, ACAP3, ACCS, ACIN1, ACOT7, ACOX2, ACSL1,
ACSL3, ACSM3, ACSS2, ACSS3, ACTC1, ACTN2, ACYP1, ADAM15, ADAMTS1, ADAMTS9, ADAMTSL4, ADCK5, ADCY5, ADD1, ADGRD1, ADGRG1, ADGRL2, ADHFE1, ADNP, AFAP1L1, AGAP2, AGAP3, AGFG1, AGRN, AGTPBP1,
AHSA1, AIMP1, AKAP1, AKAP12, AKAP8L, AKT1, AKT1S1, ALAD, ALAS1, ALDH1L1, ALDH9A1, ALDOA, ALG8, ALKBH3, ALKBH7, ALPK2, ALPK3, ALPL, ALS2CL, AMFR, ANAPC2, ANAPC7, ANGEL1, ANK1, ANK2,
ANK3, ANKHD1, ANKHD1-EIF4EBP3, ANKRD10, ANKRD13A, ANKRD17, ANKRD2, ANKRD37, ANKRD39, ANKRD9, ANO1, ANTKMT, ANXA1, ANXA4, ANXA5, ANXA6, AP1B1, AP2A1, AP2M1, APBB1, APEX1, APMAP, APP, APRT, AQP1,
ARAF, ARAP3, ARF3, ARFGAP1, ARFGAP2, ARGLU1, ARHGAP10, ARHGAP17, ARHGEF10L, ARHGEF11, ARHGEF40, ARHGEF9, ARID1A, ARID5A, ARL1, ARL15, ARL6IP4, ARMC8, ARMCX3, ARRB1, ARSA, ART3, ASAH1, ASB1, ASB10,
ASB15, ASB2, ASH1L, ASIC3, ASPG, ASXL1, ATF1, ATG101, ATG16L2, ATG4B, ATG4D, ATIC, ATP13A3, ATP1A1, ATP2A2, ATP2B4, ATP2C1, ATP5F1B, ATP5MC1, ATP5MG, ATP5MGL, ATP6V1C1, ATP9A, ATRAID, ATRN,
ATXN10, AUP1, AURKAIP1, AVPR2, AXIN1, B4GALNT3, B9D1, BABAM2, BAG6, BAZ2A, BBS9, BCCIP, BCL6, BCL7B, BCOR, BCS1L, BEX3, BHLHE40, BICD2, BID, BIN3, BLTP2, BMERB1, BNIP2, BRAP,
BRD1, BRD4, BSDC1, BTBD2, BUB3, BUD23, BYSL, BZW2, C1QTNF1, C1S, C6, CA4, CAB39L, CABIN1, CACNA1C, CADM1, CADPS, CALCOCO1, CALM1, CALM3, CALU, CAMK2B, CAMK2D, CAMK2G, CAMTA2,
CAP2, CAPN2, CAPNS1, CAPZB, CARD10, CARNS1, CARS2, CAST, CASZ1, CAV1, CAVIN3, CBFB, CBLB, CCDC107, CCDC141, CCDC174, CCDC47, CCDC50, CCDC80, CCM2, CCN1, CCND3, CCS, CCT2, CCT4,
CD2BP2, CD36, CD44, CD59, CD81, CDADC1, CDC25B, CDC37L1, CDC42EP3, CDC42EP4, CDC42SE1, CDH2, CDIN1, CDIP1, CDK16, CDK18, CDK2, CDK5RAP2, CDKN1A, CDKN2C, CDS2, CELF1, CELF2, CELSR1, CENATAC,
CENPT, CENPV, CEP192, CEP57, CEP63, CEP85, CEP89, CEP95, CES4A, CFAP20, CFAP410, CFAP61, CFDP1, CFI, CFL2, CGGBP1, CHCHD7, CHD3, CHD4, CHKA, CHN1, CHN2, CHRDL2, CHRM2, CHTOP,
CIB2, CIRBP, CISD3, CIZ1, CKAP5, CKMT2, CLASP2, CLCN3, CLCN7, CLDND1, CLIC5, CLINT1, CLK1, CLK4, CLN5, CLPTM1, CLPTM1L, CLTC, CLUH, CLYBL, CMAS, CMC1, CMTM3, CMYA5, CNN1,
CNOT11, CNOT12, CNOT9, CNTNAP1, COASY, COBL, COG5, COL12A1, COL16A1, COL1A1, COL1A2, COL3A1, COL5A1, COL6A1, COL6A2, COL6A3, COLQ, COMTD1, COPG1, COPS3, COPS7A, COPZ1, COPZ2, COQ10A, COQ9,
CORIN, CORO6, COX14, COX7A1, CPEB4, CPLX1, CPNE2, CPNE4, CPNE5, CPQ, CPSF1, CPSF6, CPT1B, CPVL, CREB3L1, CREB5, CREBBP, CREBZF, CREM, CRIP3, CRLF1, CRTAP, CRYAB, CSNK2A2, CST3,
CSTF3, CTDSP1, CTIF, CTNNB1, CTNNBIP1, CTNND2, CTSA, CTSD, CTSF, CTTN, CUEDC1, CUL3, CUL4A, CUTA, CUX1, CXCL12, CYFIP1, CYFIP2, CYLD, CYP1A1, CYP2J2, CYREN, CYTH1, D2HGDH, DAAM1,
DAB2, DAB2IP, DALRD3, DAPK3, DARS1, DBN1, DBNDD2, DBP, DCAF1, DCAF8, DCN, DCTN1, DCTN2, DCUN1D4, DCXR, DDAH1, DDO, DDRGK1, DDX17, DDX24, DDX39A, DDX41, DDX46, DDX5, DECR1,
DEDD2, DELE1, DENND2B, DENND5A, DERL1, DERL2, DES, DGAT1, DGAT2, DGCR8, DGLUCY, DGUOK, DHDDS, DHPS, DHX16, DHX32, DHX38, DIAPH1, DIDO1, DIPK1B, DKK3, DLAT, DLG1, DLGAP4, DMAC2,
DMD, DMKN, DMPK, DMTN, DNAAF3, DNAJA2, DNAJA3, DNAJA4, DNAJB11, DNAJB12, DNAJB2, DNAJB4, DNAJC4, DNASE1L1, DNM2, DNPEP, DNTTIP1, DOCK6, DOK7, DPM2, DPP7, DPYSL3, DPYSL4, DRC4, DROSHA,
DSC2, DSP, DTNA, DUS1L, DUSP23, DUSP3, DUT, DVL3, DYRK1A, DYRK1B, DYRK2, DYRK3, DYSF, ECH1, ECHDC2, ECI2, ECM1, ECSCR, EDNRA, EDNRB, EED, EEF1A2, EEIG1, EFEMP2, EFNA1,
EFR3A, EGFL7, EGFLAM, EGLN2, EGLN3, EHBP1, EHBP1L1, EIF2A, EIF2AK1, EIF2AK4, EIF2B5, EIF2S1, EIF4E3, EIF4G1, EIF5B, EIF6, ELAC2, ELN, ELOA, ELP2, EMC9, EMCN, EMD, EMG1, EMILIN1,
EML3, EMP1, ENKD1, ENO2, ENTPD6, ENTREP1, EPAS1, EPB41L1, EPB41L2, EPC1, EPHB4, EPHX2, EPRS1, EPS15L1, ERBB2, ERCC2, ERF, ERG, ERMP1, ETFA, ETV1, EVL, EXOC6, EXOC7, EZR,
F8, FAAP100, FABP3, FADS2, FADS3, FAIM2, FAM110B, FAM114A2, FAM120B, FAM219B, FAM222B, FAM50A, FANCL, FASTK, FASTKD4, FAU, FBH1, FBL, FBLN2, FBLN5, FBRS, FBXL15, FBXL3, FBXL6, FBXO11,
FBXO3, FBXO31, FBXO32, FBXO42, FBXW5, FERMT2, FEZ1, FEZ2, FGF1, FGF12, FHIP1B, FHIP2B, FHL3, FHOD3, FILIP1, FILIP1L, FIP1L1, FKBP10, FLNA, FLNB, FMC1, FMC1-LUC7L2, FMNL1, FMNL3, FN3K,
FNDC5, FNIP2, FOSB, FOSL2, FPGS, FPGT-TNNI3K, FRMD3, FRMD5, FSTL1, FTSJ3, FUBP1, FUZ, FXR1, FXR2, FXYD1, FYCO1, GAA, GABBR1, GABRA4, GABRE, GADD45B, GALT, GANC, GART, GATA2,
GATB, GATD3, GATM, GBA2, GBE1, GBP1, GBP2, GBP3, GCNT2, GCOM1, GDI1, GET1, GFER, GFM2, GGNBP2, GGT7, GIMAP5, GLA, GLOD4, GLRB, GLS, GLUL, GMPR2, GNA12, GNAO1,
GNAS, GNB3, GNL1, GOLGB1, GOLIM4, GOPC, GORASP2, GPAA1, GPBP1, GPD1, GPD1L, GPR108, GPR146, GPR22, GPRC5B, GPS1, GPSM1, GPT, GRB14, GRN, GRPEL1, GSK3B, GSN, GSTT1, GTF3A,
GTF3C1, GTF3C5, GUK1, GYS1, HAGHL, HAND2, HARS2, HAUS4, HCFC1, HCFC1R1, HCLS1, HDAC6, HDAC7, HDGFL3, HDHD2, HDLBP, HECW2, HELQ, HERC1, HERPUD1, HEXB, HEY2, HHATL, HIC1, HIPK3,
HIRIP3, HJV, HLA-DMA, HLA-DQB1, HLA-DQB2, HLTF, HMCES, HMG20A, HMG20B, HNRNPA2B1, HNRNPH3, HNRNPM, HOOK2, HOPX, HPS1, HSD17B4, HSDL2, HSPA14, HSPB7, HSPBAP1, HSPG2, HSPH1, HUWE1, HYAL2, HYCC1,
HYI, IARS1, ID1, IDE, IDH3B, IDH3G, IER3, IFNGR1, IFRD1, IFRD2, IGF1, IGFBP2, IGFBP3, IGHMBP2, IGSF9B, IL11RA, IL17RC, IL1R1, ILF3, IMP4, IMPDH2, INO80E, INPP5J, INSYN1, INTS10,
INTS11, INTS8, IP6K2, IP6K3, IPO11, IPO13, IQCJ-SCHIP1, IQGAP1, IQSEC1, IRF2BP2, ISLR, ISOC2, ITGA1, ITGA5, ITGA6, ITGA7, ITGB2, ITPA, ITPRID2, IVNS1ABP, JAG2, JAK2, JCAD, JKAMP, JMJD4,
JOSD2, JPT1, JTB, JUP, KALRN, KANK3, KANSL1, KAT2A, KAT8, KCNAB2, KCNH2, KCNIP2, KCTD3, KDM1A, KDM2A, KIAA1217, KIF13A, KIF21A, KIF22, KIFC3, KLC1, KLC4, KLF13, KLF2, KLF6,
KLHDC2, KLHDC8B, KLHL18, KMT5B, KRIT1, KTN1, LAMA4, LAMB1, LAMB2, LAMC1, LAMTOR1, LARP6, LAS1L, LCN10, LDB2, LDHB, LDLRAD4, LEMD2, LENG8, LETMD1, LGALS8, LHPP, LIMCH1, LIMS2, LIN7A,
LIN7B, LIPA, LIPE, LITAF, LMF2, LMNA, LMO7, LMOD2, LPCAT4, LRP1, LRP4, LRP5, LRPPRC, LRRC14, LRRC8A, LRRFIP2, LRSAM1, LSM14B, LSP1, LTBP4, LUC7L3, LUM, LY96, LYSMD4, MACF1,
MACROD1, MACROH2A1, MAF1, MAFK, MAGED1, MAGED2, MAGOH, MAMDC4, MAN1B1, MAN2A2, MAP2K5, MAP3K11, MAP3K12, MAP4, MAP7D1, MAPK3, MAPRE2, MAPT, MARCHF6, MARCHF7, MARF1, MARK2, MARK3, MASP1, MAST4,
MAT2B, MAX, MB, MBD1, MBNL1, MBNL3, MBP, MBTPS1, MCF2L, MCM3, MCM7, MCMBP, MCRS1, MDC1, MDH2, MECP2, MED1, MED10, MED23, MED25, MEF2D, MEGF8, MEOX1, METRN, METRNL,
MFGE8, MFN2, MFSD12, MGAT1, MGAT4B, MGP, MIB2, MICAL2, MICOS10-NBL1, MICU1, MID1IP1, MIEF1, MINDY3, MIPEP, MITD1, MKKS, MKNK2, MLF1, MLF2, MLH1, MLIP, MMP19, MMP2, MMS19, MOB2,
MOGS, MPDZ, MPP3, MPZ, MRAS, MRC2, MROH7, MRPL13, MRPL22, MRPL33, MRPL34, MRPL37, MRPL51, MRPL55, MRPL9, MRPS25, MRPS30, MRPS34, MSI2, MSL1, MTA1, MTA2, MTCH1, MTCH2, MTERF2,
MTERF4, MTFR1, MTMR10, MTMR14, MTMR3, MTOR, MTR, MTSS1, MTURN, MTUS1, MTUS2, MUS81, MXD4, MXI1, MXRA8, MYCBP2, MYH11, MYH14, MYL6, MYLK3, MYO1B, MYO1D, MYOM1, MYOM2, MYOM3,
MYOT, MYPN, MYZAP, N4BP2L1, N4BP2L2, NAA11, NAE1, NAGA, NAPA, NAPRT, NARS1, NAV1, NAXD, NBAS, NBEA, NBL1, NBN, NCAM1, NCF4, NCK2, NCOA1, NCSTN, NDRG2, NDRG4, NDUFA10,
NDUFA6, NDUFAF3, NDUFAF5, NDUFAF6, NDUFB10, NDUFS6, NDUFV1, NEBL, NECAB3, NEDD4L, NEK9, NELFCD, NELFE, NEXN, NFATC4, NFIC, NFKB2, NFKBIA, NGDN, NHSL1, NID2, NINL, NIPBL, NIPSNAP2, NISCH,
NKX2-5, NLRP1, NME3, NMRK1, NMRK2, NMT1, NNMT, NOAZFP, NOL3, NOL6, NOSTRIN, NOTCH4, NPR2, NPR3, NPTN, NR2C2, NR3C1, NR4A3, NRBP2, NRSN2, NSD3, NTN4, NUCB1, NUDT7, NUP214,
NUP98, NXF1, OBSL1, OGA, OGT, OPA1, OPLAH, ORMDL1, ORMDL3, OS9, OSBPL1A, OTUD5, OXA1L, OXLD1, OXSM, P4HA2, P4HB, P4HTM, PACS2, PALLD, PALMD, PAM, PAMR1, PARD3, PARP10,
PARVA, PATZ1, PBX3, PCBP4, PCCA, PCCB, PCDH1, PCDH9, PCED1A, PCGF2, PCGF5, PCID2, PCM1, PCOLCE, PCOLCE2, PCYT2, PDCD10, PDE1A, PDE1C, PDE7A, PDHA1, PDHB, PDK2, PDK4, PDLIM3,
PDLIM7, PDZD2, PDZRN3, PELO, PENK, PER1, PERM1, PEX19, PEX5, PFKFB2, PFKFB3, PFKL, PFKP, PFN2, PGAP2, PGAP6, PHC2, PHF1, PHF11, PHF2, PHF21A, PHF23, PHKB, PHPT1, PHYKPL,
PI4KB, PIAS1, PICALM, PIEZO1, PIGG, PIK3R1, PINK1, PIP5K1B, PITPNA, PITPNM1, PITRM1, PKIA, PKN1, PLA2G5, PLA2G6, PLAAT3, PLCL1, PLEKHF1, PLEKHG5, PLOD3, PLPP1, PLS3, PLTP, PLXNA2, PLXNB2,
PLXND1, PMP22, PNISR, PNP, PNPLA7, PODN, PODXL, POFUT4, POLD2, POLG, POLR2B, POLR2M, POLR3E, POLR3H, POMC, POPDC2, POPDC3, POR, PORCN, POSTN, PPAN, PPAN-P2RY11, PPFIA1, PPFIA4, PPIG,
PPIL2, PPM1A, PPM1G, PPM1M, PPP1CB, PPP1R12C, PPP1R14A, PPP1R16A, PPP1R18, PPP1R7, PPP2R2A, PPP2R3A, PPP2R3C, PPP3CB, PPP3CC, PPP4C, PPP6C, PPP6R1, PRDM2, PRKACA, PRKACB, PRKAG2, PRKAR1A, PRKCH, PRMT2,
PRPF38B, PRPF39, PRPF8, PRRC2A, PRRC2B, PSAP, PSMA1, PSMA4, PSMB10, PSMB4, PSMC4, PSMD1, PSMD11, PSMD13, PSME4, PSMF1, PSMG2, PTBP1, PTGDS, PTGES2, PTGFRN, PTP4A3, PTPA, PTPN5, PTPRB,
PTPRM, PTPRU, PTS, PTTG1IP, PVR, PXN, PYGM, PYM1, QDPR, QKI, QSOX1, QTRT1, RAB11FIP3, RAB11FIP5, RAB15, RAB18, RAB23, RAB24, RAB2A, RAB34, RAB6B, RABGAP1, RABGAP1L, RABGGTB, RAD23A,
RAD50, RAD51C, RALGDS, RAP1GAP2, RAPGEF1, RAPGEF4, RARA, RASGRP2, RASIP1, RASSF4, RBBP6, RBCK1, RBFOX1, RBFOX2, RBM14, RBM14-RBM4, RBM17, RBM24, RBM25, RBM26, RBM33, RBPMS, RBPMS2, RCAN2, RCE1,
RCHY1, RCOR3, RELA, RER1, RETREG1, REV1, REV3L, REXO2, RFNG, RGMA, RGN, RGS1, RGS11, RGS3, RGS5, RHOC, RIC3, RILP, RILPL1, RIN2, RIPOR1, RIPOR3, RMDN3, RMP64, RNASEH2C,
RNF10, RNF111, RNF123, RNF150, RNF166, RNF167, RNF187, RNF214, RNF220, RNF41, RNH1, RNPEPL1, ROBO4, ROGDI, RORC, RPA2, RPN2, RPRD1B, RRAGD, RRP12, RSAD1, RTKN, RTN4, RUSF1, RXRA,
RXYLT1, RYR2, S100A16, S100A4, S100A8, SAMD1, SAMM50, SAP18, SAP30BP, SAP30L, SARAF, SAT1, SBF1, SBNO2, SCAMP3, SCFD1, SCHIP1, SCMH1, SCN4B, SCN5A, SCOC, SCPEP1, SCRIB, SCRN2, SDC2,
SDHB, SDR39U1, SEC16A, SEC24C, SEC31B, SEC61A1, SELENOO, SEMA4B, SEMA4D, SEMA6C, SEPTIN4, SEPTIN5, SEPTIN6, SEPTIN8, SERP1, SERPINB6, SESN1, SESTD1, SETD6, SETDB1, SETX, SF1, SF3B1, SGCA, SGCD,
SGMS2, SGSM3, SH2D3C, SH3BGR, SH3BGRL3, SH3D19, SH3GLB1, SH3GLB2, SH3KBP1, SHARPIN, SHC2, SHFL, SHISA4, SHKBP1, SIGIRR, SIK3, SIL1, SIPA1, SIRT3, SIX5, SKIC2, SKIC8, SLBP, SLC10A3, SLC12A4,
SLC12A9, SLC15A3, SLC15A4, SLC16A5, SLC19A2, SLC20A2, SLC22A5, SLC25A12, SLC25A27, SLC25A28, SLC25A39, SLC25A46, SLC27A3, SLC27A6, SLC29A1, SLC29A2, SLC2A8, SLC35A2, SLC35D2, SLC35F5, SLC38A10, SLC39A3, SLC39A7, SLC3A2, SLC41A1,
SLC44A1, SLC44A2, SLC46A3, SLC4A2, SLC4A3, SLC66A2, SLC7A2, SLC7A6, SLC7A8, SLC8A1, SLCO2A1, SLCO3A1, SLCO4A1, SLIT3, SLTM, SMAD4, SMAD6, SMARCA1, SMARCB1, SMARCC2, SMARCD3, SMG6, SMG9, SMIM20, SMTN,
SMYD2, SND1, SNRK, SNRNP70, SNU13, SNX17, SNX2, SNX21, SNX24, SNX33, SORBS1, SORBS2, SORBS3, SPACDR, SPARC, SPARCL1, SPART, SPATA20, SPATA24, SPEG, SPG11, SPHKAP, SPIDR, SPNS2, SPSB3,
SPTAN1, SPTB, SPTBN1, SPX, SQSTM1, SRCAP, SRF, SRM, SRP54, SRPX, SRRM2, SRRT, SRSF1, SRSF4, SRSF7, SSH3, SSNA1, ST3GAL4, ST6GAL1, ST6GALNAC6, ST7, STARD13, STK11, STOML1, STRN,
STRN4, STX4, STXBP2, STXBP6, SUPT5H, SURF2, SVBP, SYNE1, SYNE2, SYNGR1, SYNM, SYNPO, SYNPO2, SYS1, TACC1, TACC2, TAGLN, TAMALIN, TANC1, TAOK2, TAPBPL, TARBP1, TARBP2, TAX1BP1, TBC1D13,
TBC1D14, TBC1D16, TBCD, TBX2, TBX5, TCAP, TCEA2, TCEAL1, TCEAL8, TCEAL9, TCF25, TCHP, TEAD1, TEAD3, TELO2, TENM2, TENT2, TESC, TFCP2, TFF3, TFG, TFIP11, TGFBI, TGM2, THAP4,
THBS1, THBS4, THEMIS2, THNSL2, THOC1, THOC6, THRA, TIAL1, TIMM44, TIMMDC1, TIMP1, TIPARP, TJP2, TLE5, TLL2, TLN2, TMBIM1, TMBIM6, TMCC1, TMED5, TMEM100, TMEM109, TMEM123, TMEM134, TMEM150A,
TMEM164, TMEM165, TMEM179B, TMEM184B, TMEM204, TMEM214, TMEM259, TMEM39A, TMEM53, TMEM63B, TMEM71, TMEM80, TMEM8B, TMEM94, TMOD1, TMTC1, TMUB1, TNC, TNFRSF14, TNFSF12, TNFSF12-TNFSF13, TNIK, TNIP1, TNIP2, TNK2,
TNNI3, TNNI3K, TNNT2, TNPO2, TNRC6A, TNS1, TOLLIP, TOM1, TOM1L2, TOP2B, TP53BP1, TP53I11, TP53I13, TPCN1, TPM2, TPP2, TPRN, TRA2A, TRA2B, TRADD, TRAK1, TRAP1, TRAPPC1, TRAPPC11, TRAPPC12,
TRAPPC3, TRAPPC9, TRDN, TRIB2, TRIM27, TRIM28, TRIM41, TRIM47, TRIM54, TRIM55, TRIM7, TRIP10, TRIP12, TRIT1, TRMU, TRNAU1AP, TRPC4AP, TSC2, TSC22D2, TSC22D3, TSPAN3, TSPAN32, TSPAN9, TSPO, TSPOAP1,
TSPYL2, TSTD2, TTC1, TTC17, TTC38, TTC7B, TTN, TUT1, TXLNA, TXNDC5, TXNL4A, TYMP, TYW3, U2SURP, UACA, UAP1, UBALD1, UBALD2, UBE2G1, UBE2I, UBE2J2, UBE2Q1, UBE3B, UBE4B, UBL7,
UBP1, UBQLN1, UBR3, UBR4, UBTF, UBXN1, UBXN6, UCHL5, UCK1, UCK2, UCKL1, UFSP2, UGP2, UNC119, UNC45B, UNKL, UPF1, UPP1, UQCC5, UQCRC1, URI1, USP16, USP2, USP21, USP25,
USP31, USP39, USP40, USP47, USP48, UTRN, VAPA, VAPB, VASP, VCL, VEGFA, VEGFB, VIT, VLDLR, VPS13A, VPS13D, VPS39, VPS45, VPS4A, VPS51, VPS52, VRK2, VTA1, WAC, WAPL,
WARS1, WASHC5, WBP4, WDR1, WDR13, WDR18, WDR26, WDR33, WDR41, WDR46, WDR6, WDR81, WDSUB1, WEE1, WLS, WNK1, WNK2, WRAP73, WRNIP1, XBP1, XIRP1, XIRP2, XPC, XPNPEP1, XPO5,
XRN2, YARS1, YJU2B, YKT6, YLPM1, YPEL5, ZBED5, ZBTB1, ZBTB45, ZBTB47, ZC2HC1C, ZC3H4, ZDHHC18, ZDHHC3, ZDHHC4, ZDHHC5, ZEB2, ZER1, ZFAND1, ZFPL1, ZFYVE19, ZMIZ2, ZMYND8, ZNF276, ZNF318,
ZNF410, ZNF511, ZNF512, ZNF513, ZNF579, ZNF580, ZNF638, ZNF768, ZNF839, ZNRD2, ZNRF1, ZSCAN18, ZZZ3
